Organism: Homo sapiens
Source: Probes & Drugs

Targets (7):
- ABCD1 (ATP binding cassette subfamily D member 1): biochemical pActivity 5.0
- ALD-1: substrate; covalent
- FBXO3 (F-box protein 3): biochemical pActivity 4.26
- FBA1: biochemical pActivity 4.07
- PKM (pyruvate kinase M1/2): biochemical pActivity 7.64
- ALDOA (aldolase, fructose-bisphosphate A): biochemical pActivity 4.86
- AROA': covalent

Compound: FOSFRUCTOSE
